Gene class: Brain expression cluster 20: Macrophages & Microglia - Immune response
Species: Homo sapiens
Database: Human Protein Atlas

Genes (449):
AANAT, AAR2, ABI3, ACSM5, ACY3, ADA2, ADAM28, ADAP2, ADCY7, ADGRE1, ADORA3, ADPRH, ADRB2, ADRB3, AIF1, ALKAL2, ALOX5AP, AMDHD2, ANGEL1, ANGPTL6, ANKRD22, AOAH, APBB1IP, APOBEC3C, APOBEC3F,
APOC2, ARHGAP11B, ARHGAP25, ARHGAP30, ARHGAP4, ARHGAP45, ARHGDIB, ARID5A, ARL11, ARPC1B, ARRB2, ARRDC5, ARSB, ATOH8, B3GNT7, B4GALT1, BATF, BCL2L12, BIN2, BLNK, BMF, BTK, C11orf21, C1orf162, C1QA,
C1QB, C1QC, C2, C3, C3AR1, CANT1, CAPG, CAPNS2, CAPZA1, CASP4, CASP8, CCL8, CCR1, CCR5, CD14, CD180, CD209, CD28, CD33, CD37, CD4, CD53, CD58, CD68, CD74,
CD84, CD86, CDC42SE1, CDCP1, CEBPA, CENPO, CGAS, CHEK2, CIITA, CLEC7A, CLN3, CMKLR1, CNPY3, COQ2, CORO1B, COTL1, CPED1, CRYBB1, CSF1R, CSF2RA, CSPG4, CSTA, CTSB, CTSC, CTSS,
CX3CR1, CXCL16, CYB561A3, CYB5R3, CYBA, CYBB, CYFIP1, CYTH4, CYTL1, DAB2, DAPP1, DCAF15, DEF6, DEGS1, DENND1C, DENND2D, DENND3, DHRS9, DISC1, DOCK2, DOCK8, DPEP2, EBI3, EFNA4, EHBP1L1,
EML3, ENSG00000282278, ENSG00000289692, ENTPD1, ETDC, FAM111A, FAM177B, FBP1, FCER1G, FCGR1A, FCGR2A, FCGR3A, FERMT3, FGD2, FGD4, FMNL3, FPR1, FXYD5, FYB1, GAA, GAL3ST4, GAPT, GLIPR1, GMIP, GNB4,
GOLGA8O, GPNMB, GPR132, GPR183, GPR34, GPR65, GPR84, GPSM3, GPX1, GRAP2, GRN, GUSB, GYPC, H2AC13, H2AC14, H2AC16, H2AC17, H2BC12, H2BC17, H2BC9, H3C11, H4C13, HAVCR2, HCK, HCLS1,
HCST, HEXA, HLA-DMA, HLA-DRB5, HLA-E, HPGDS, HPS3, IFI16, IGHJ3, IGHV3-21, IGLV8-61, IKBIP, IKZF1, IL17RA, IL18, IL1A, IL23A, IL4I1, IL4R, IL6R, INAFM2, INKA1, INPP5D, IQGAP2, IRF5,
IRF8, ITGAL, ITGAM, ITGB2, ITGB7, ITPRIPL2, JAK3, JPH2, KCNE3, KCNK13, KCNN4, KCNQ1, KCTD21, KIF18B, KLHL6, KLRC2, LACTB, LAPTM5, LAT2, LGALS3BP, LGALS9, LHFPL2, LILRA1, LILRB1, LILRB4,
LIMD1, LOXL3, LPAR2, LPAR5, LPAR6, LPCAT2, LRMDA, LST1, LTBR, LTC4S, LY86, LY96, LYL1, MAF, MAFB, MAN2B1, MAP4K1, MAP7D3, MAPK8IP1, METTL3, MILR1, MIS18BP1, MLPH, MMP14, MMP2,
MNDA, MPEG1, MR1, MS4A14, MS4A4A, MS4A6A, MS4A7, MSR1, MYO1F, NABP1, NAGA, NCKAP1L, NFAM1, NIBAN1, NIPSNAP3A, NLRP3, NMNAT1, NOD1, NRROS, OLFML3, OLR1, OTULINL, P2RY12, P2RY13, PALD1,
PARVG, PATL2, PCED1B, PDGFB, PDGFRA, PEAK3, PHF11, PIEZO1, PIGG, PIK3AP1, PIK3CG, PIK3R6, PLCB2, PLXDC2, PLXND1, POLD4, PPP1R18, PRAM1, PRRG4, PSTPIP2, PTAFR, PTGER4, PTGS1, PTPN1, PTPN6,
PTPRC, PYCARD, PYGL, QSOX1, QTRT2, RAB32, RAB3IL1, RASAL3, RBM47, RBMS1, RCSD1, REEP4, RGS1, RGS10, RGS19, RHBDF2, RIN3, RIPK3, RNASE2, RNASE6, RNASET2, RNF135, RNF149, RNF213, RNPEP,
RNPEPL1, RPS9, RREB1, RUBCNL, RUNX1, RUNX2, RUNX3, S100A11, S100Z, SAMHD1, SAMSN1, SASH3, SBNO2, SCIN, SCO2, SCPEP1, SELPLG, SERPINB1, SFMBT2, SFN, SH2B3, SH3TC1, SIGLEC1, SIGLEC7, SIGLEC8,
SIGLEC9, SIK1, SIPA1, SIRPB2, SLA, SLC15A3, SLC16A3, SLC17A9, SLC25A19, SLC29A3, SLC2A5, SLC2A9, SLC37A2, SLC49A3, SLC7A7, SLC8B1, SLCO2B1, SMOC1, SMUG1, SNX20, SOCS6, SOWAHD, SP140, SPI1, SPNS3,
SPPL2B, SPTLC3, SQOR, SRD5A3, ST6GAL1, STIMATE, SUCNR1, SUMF1, SUSD3, SWAP70, SYK, TAGAP, TAL1, TASL, TBC1D22A, TBXAS1, TEP1, TFEC, TGFBR1, TGIF2-RAB5IF, TIMD4, TIPE2, TLDC2, TLN1, TLR1,
TLR10, TLR2, TLR3, TLR5, TLR6, TLR7, TLR8, TMC8, TMCO6, TMEM106A, TMEM119, TMEM52B, TMIGD3, TNFAIP2, TNFSF8, TOR4A, TPRG1, TRAF3IP3, TREM2, TREML1, TREML4, TRGV1, TRGV2, TRGV3, TRGV4,
TRGV5, TRIM34, TRIM38, TRIM6, TSPO, TWIST2, TYMP, TYROBP, UBA7, UCP2, VAMP8, VASH1, VAV1, VMO1, WAS, WDFY4, WNT5A, ZC3H12D, ZDHHC12, ZMYND15, ZNF469, ZNF683, ZNF846, ZNRF2
